Organism: Mus musculus
Source: miEAA, miRWalk GO mature

microRNAs (1):
mmu-miR-15a-5p

microRNA set: GO0004064 arylesterase activity
